Organism: Bos taurus
Source: Gene Ontology annotations
Aspect: cellular component
Evidence codes: IBA biological aspect of ancestor; IEA electronic annotation; ISS sequence or structural similarity

Genes annotated directly (3):
- ABRAXAS2 (abraxas 2, BRISC complex subunit): colocalizes with, ISS; IEA
- SPOUT1 (SPOUT domain containing methyltransferase 1): is active in, IBA | located in, IEA
- TBCCD1 (TBCC domain containing 1): is active in, IBA | located in, ISS; IEA

Genes annotated directly: located in, IEA (4):
- CEP250 (centrosomal protein 250)
- NDE1 (nudE neurodevelopment protein 1)
- MISP (mitotic spindle positioning)
- UBXN2B (UBX domain protein 2B)

GO term: spindle pole centrosome
A centrosome from which one pole of a mitotic or meiotic spindle is organized.
Identifier: GO:0031616
Parent terms: is a centrosome; part of spindle pole
